Organism: Homo sapiens
Source: Enrichr library GO Biological Process 2026
Set type: genes annotated to a Gene Ontology biological process
Resource: http://www.geneontology.org/

Genes (9):
- ALDOA (aldolase, fructose-bisphosphate A)
- ALDOC (aldolase, fructose-bisphosphate C)
- AKR1B1 (aldo-keto reductase family 1 member B)
- FBP2 (fructose-bisphosphatase 2)
- KHK (ketohexokinase)
- FBP1 (fructose-bisphosphatase 1)
- PFKFB2 (6-phosphofructo-2-kinase/fructose-2,6-biphosphatase 2)
- ALDOB (aldolase, fructose-bisphosphate B)
- SORD (sorbitol dehydrogenase)

Set: Fructose Metabolic Process (GO:0006000)
